Transcription factor: ZNF562 (zinc finger protein 562)
Species: Homo sapiens
Database: ChEA3 tissue library, hematopoietic
Content: genes co-expressed with the factor in samples of this tissue

Co-expressed genes (300):
AC126544.4, TRIM64, TRIM64B, DUX4L13, WTIP, MRPS21P6, TRIM62, KPNA5, IGHVIII-82, ZNF793, TXNP7, MEAK7, ALPI, FECHP1, KLHL6, TRDMT1, ALPG, MTND4LP7, MTND3P23, MYORG, DFFA, CA5A, MTND4P15, RP11-23F23.3, ADAMTSL3,
GNRHR2, MTHFD2P7, CACNB4, ASTN2, OPRD1, SLC14A2, SSTR2, MIPOL1, KIAA1328, MRPS17P1, C4orf36, FMO3, INTU, ACOT11, TBC1D8B, RP1-172N19.4, GS1-388B5.4, UNC13C, NWD1, ADGRF1, SULT1B1, CYP4F11, ELOC, FGF13, OPHN1,
TEX9, AC090958.5, MEP1B, ZNF554, RPAP2, TACC2, SRGAP3, RPSAP66, SAG, ZNF382, MAS1, PDE4C, RP11-111M22.2, MYLK3, ZBTB8B, ARPIN, LIPG, PCDHB1, ADAMTS4, CACNA1A, RP11-483K5.2, HAMP, LRRFIP1P1, KB-1980E6.2, SLC24A2,
RP11-80F22.16, CLN5, CDKL5, SCN3B, RP11-286N22.8, ADIPOR1P2, RIMS2, CHD2, CHST5, RP11-468N14.7, TLCD2, RP11-248E9.4, RP11-432M8.10, AKR1B15, SULT2A1, RPS29P25, ELOCP10, ELOCP34, PLPP2, TMEM45A, RP4-667H12.4, MYO15A, GALR1, AGPAT5P1, SLC1A6,
AC073065.3, AC007557.5, TMEM212, AC137527.2, TSPY17P, CCR4, TRIM73, ONECUT3, TSPAN10, AC009947.2, CTB-147N14.7, RP11-153F5.2, PCDHA4, MAPT, OR9G2P, ELOCP17, PKD1L2, IL12RB1, IGHVIII-5-1, OR2AS2P, RP11-468N14.3, MTND5P22, CTD-3105H18.18, RP1-107N3.2, KRCC1,
AP000351.4, RP11-564H18.1, RP1-202I21.3, WDPCP, AC006335.10, RP13-34L8.8, RP11-75A5.1, ZNF713, RP11-475F14.1, KCNE4, CH17-223I5.7, RP5-1193P9.2, RP11-144A16.4, RBM22P7, AC010154.2, CYP3A137P, GU182354.3, VN1R70P, IGHVII-62-1, RP11-17E15.1, FXYD6P3, RP11-529J17.5, RP1-209B9.2, RP11-627K11.5, AC063956.1,
AC063956.2, RP11-105L10.1, CH17-184J24.5, AC087651.1, CT47A6, AC005042.1, AC006499.9, AC007322.5, AC008622.1, AC008641.1, AC011380.1, AC012363.1, AC016734.1, AC018902.1, AC022210.1, AC026449.1, AC055866.1, AC069499.1, AC073130.2, AC091304.1, AC098784.1, AC104581.1, AC105009.1, AC126407.1, AL049872.1,
AL138751.1, AL158839.1, AL356135.1, AP001888.1, CR759815.1, CR847794.1, CT476828.15, CT476828.7, CT476828.8, CTD-2031P19.4, GU182354.5, GU182358.3, HCG19P, IGHD1-1, IGHD1-14, IGHD1-20, IGHD1-26, IGHD1-7, IGHD1OR15-1A, IGHD1OR15-1B, IGHD2-21, IGHD4-11, IGHD4-17, IGHD4-23, IGHD4-4,
IGHD4OR15-4A, IGHD4OR15-4B, IGHD5-12, IGHD5-18, IGHD5-24, IGHD5-5, IGHD5OR15-5A, IGHD5OR15-5B, IGHD6-13, IGHD6-19, IGHD6-25, IGHD6-6, IGHD7-27, IGHV1OR16-2, IGHVIII-22-2, KRT18P53, NMTRS-TGA3-1, RP1-66C13.2, RP11-145M9.2, RP11-157B13.10, RP11-23E10.5, RP11-324E6.8, RP11-395E19.5, RP11-432M8.4, RP11-435I10.6,
RP11-467N20.8, RP11-552E4.4, RP6-166C19.17, RP6-166C19.18, RP6-166C19.20, RP6-166C19.23, RPL41P5, TRBD1, TRDD1, TRDD2, TRDD3, TSPY16P, USP9YP22, USP9YP24, WI2-1043J20.1, GS1-388B5.8, TSPY21P, RP11-483E23.12, RP11-536P16.11, AC087499.8, RP11-1236K1.11, RP1-37N7.7, RP11-507A3.1, CCDC30, CTD-2057D4.2,
TRAPPC2P9, ELOCP13, RP13-177J6.1, RP13-177J6.2, CTD-2579N5.4, TSPY18P, TSPY19P, DUX4L12, RP11-42I10.3, KRTAP9-11P, RP11-485B17.12, RP11-790L1.3, KRTAP5-14P, SLC25A1P2, AC004386.3, RP1-138A5.2, RP6-166C19.12, RP6-166C19.13, RP6-166C19.15, RP6-166C19.16, RP6-166C19.19, RP6-166C19.21, CTRC, AL135842.1, RP11-373F14.2,
KSR1P1, PACRGL, RP4-608O15.3, RPS27AP14, RP11-492L8.1, AC073465.2, RP11-932O9.3, RP11-568A7.1, ELOCP4, SPATA6L, RP11-726G23.8, PRAMEF28P, REXO1L4P, WBP1LP5, RP11-700E23.3, RP1-232L24.5, ELOCP5, RP11-167H9.1, RP5-1014O16.9, DACT3, SHISA9, MTND1P1, RP11-468N14.8, ELOCP11, ELOCP16
